Organism: Xenopus laevis
Source: Gene Ontology annotations
Aspect: molecular function
Evidence codes: IEA electronic annotation

Genes annotated directly: enables, IEA (4):
suox.S, mtarc1.S, suox.L, mtarc1.L

GO term: molybdenum ion binding
Binding to a molybdenum ion (Mo).
Identifier: GO:0030151
Synonyms: Mo ion binding; molybdenum binding
Parent terms: is a transition metal ion binding
